Organism: Mus musculus
Source: MSigDB 2026.2.Mm, Mammalian Phenotype Ontology

Members (6):
- B9d1 (B9 protein domain 1)
- Cc2d2a (coiled-coil and C2 domain containing 2A)
- Clxn (calaxin)
- Dnaaf2 (dynein, axonemal assembly factor 2)
- Intu (inturned planar cell polarity protein)
- Mks1 (MKS transition zone complex subunit 1)

Set: MP_DECREASED_EMBRYONIC_CILIUM_NUMBER
reduced number of the cilia of the mouse embryo found on the cells of the embryonic node
Exact source: MP:0013197
